RAMP3
Homo sapiens, miEAA, NPInter mature

microRNAs (19):
hsa-miR-1225-3p hsa-miR-1228-3p hsa-miR-125a-3p hsa-miR-1260a hsa-miR-1260b hsa-miR-1275 hsa-miR-1276 hsa-miR-130a-3p hsa-miR-185-3p hsa-miR-193a-3p hsa-miR-193b-3p hsa-miR-2114-3p hsa-miR-23a-3p hsa-miR-23b-3p hsa-miR-3065-3p hsa-miR-3116 hsa-miR-3176 hsa-miR-328-3p hsa-miR-940
